Hyperargininemia
Homo sapiens, Harmonizome dataset DisGeNET Gene-Phenotype Associations

An urea cycle disorder that involves arginase deficiency resulting in elevated levels of plasma arginine. (Human Disease Ontology, DOID_9278)

Link: https://www.disgenet.org/browser/0/1/0/C0268548
Set type: phenotype
Association: gene-phenotype associations curated from genetic association studies
Measurement: genetic association by data aggregation from genome-wide association and other genetic association studies

Genes (11):
- OTC (ornithine transcarbamylase)
- ARG1 (arginase 1)
- ABCD1 (ATP binding cassette subfamily D member 1)
- PPARG (peroxisome proliferator activated receptor gamma)
- NOS2 (nitric oxide synthase 2)
- DECR1 (2,4-dienoyl-CoA reductase 1)
- ARSD (arylsulfatase D)
- MED23 (mediator complex subunit 23)
- BMAL1 (basic helix-loop-helix ARNT like 1)
- NOS1 (nitric oxide synthase 1)
- ASL (argininosuccinate lyase)
